Phenotype: Fatigable weakness of distal limb muscles
Species: Homo sapiens
Database: Human Phenotype Ontology gene annotations
Description: A type of weakness of a skeletal muscle of distal part of a limb that occurs after a muscle group is used and lessens if the muscle group has some rest. That is, there is diminution of strength with repetitive muscle actions.
Identifier: HP:0030198
Parent terms: is a Fatigable weakness of skeletal muscles

Genes with this phenotype in their diseases (8):
- LDB3 (LIM domain binding 3): Late-onset distal myopathy, Markesbery-Griggs type (ORPHA:98912, frequent)
- KLHL41 (kelch like family member 41): Typical nemaline myopathy (ORPHA:171436, frequent)
- CFL2 (cofilin 2): Typical nemaline myopathy (ORPHA:171436, frequent)
- NEB (nebulin): Typical nemaline myopathy (ORPHA:171436, frequent)
- TPM2 (tropomyosin 2): Typical nemaline myopathy (ORPHA:171436, frequent)
- ACTA1 (actin alpha 1, skeletal muscle): Typical nemaline myopathy (ORPHA:171436, frequent)
- LMOD3 (leiomodin 3): Typical nemaline myopathy (ORPHA:171436, frequent)
- HINT1 (histidine triad nucleotide binding protein 1): Autosomal recessive axonal neuropathy with neuromyotonia (ORPHA:324442, frequent)
